Organism: Homo sapiens
Source: GenCC gene-disease validity submissions

Genes (1):
- C1QA (complement C1q A chain): definitive (autosomal recessive, ClinGen) PMID:7594474 PMID:8840296

Disease: systemic lupus erythematosus related to C1QA
Identifier: MONDO:1060174
